Organism: Homo sapiens
Source: Harmonizome dataset COSMIC Cell Line Gene CNV Profiles
Set type: cell line
Association: gene-cell line associations by copy number variation of gene across cell lines
Measurement: copy number variation by microarray

High copy number (17):
RGS6 TMEM229B PIGH RDH11 PLEKHH1 VTI1B ARG2 EIF2S1 PLEK2 ATP6V1D GARIN2 PALS1 CCDC196 RAD51B ZFYVE26 RDH12 GPHN

Low copy number (1):
- KCNIP4 (potassium voltage-gated channel interacting protein 4)

Set: HSC-4
A immortal human tongue-derived cell line cell that has the characteristics: Human tongue squamous cell carcinoma derived cell line. TKG0489 (Deposited from Tohoku Univ.). (Cell Line Ontology, CLO_0051567)
